Set: PMC2756491__F8
Species: Homo sapiens
Database: Harmonizome dataset PFOCR Pathway Figure Associations 2023
Description: PPARA/p16INK4a Pathway inhibits Vascular Smooth Muscle Cell Proliferation by repressing Cell Cycle-dependent Telomerase Activation (Pathway Figure Optical Character Recognition, )
Study: PMC2756491
Link: https://pfocr.wikipathways.org/figures/PMC2756491__F8.html
Set type: pathway

Genes (7):
E2F3, TERT, E2F1, E2F2, PPARA, CDK4, CDK6
